Organism: Homo sapiens
Source: Harmonizome dataset PFOCR Pathway Figure Associations 2024
Set type: pathway
Association: protein-pathway associations extracted from figures in published literature
Measurement: association by literature curation

Genes (42):
ADRB2, AHR, ANXA1, BAK1, BCL2L1, CCNE1, CDK4, CEBPA, CEBPD, DNMT1, EP300, ESR2, FAS, FASLG, GBP1, HSF1, HSPB1, HSPH1, ID2, IKBKB, JUN, LBR, LIG4, MAX, MDM2,
MMP9, MYC, NBN, NFKB2, PELP1, POLB, PRKDC, RAD23A, SMAD3, SRC, TCF7L2, TNF, TP53, TP63, WT1, XRCC4, YY1

Gene list: PMC2970576__F5
Analysis of gene expression in CD44+/CD24- MCF-7/ADR cell population by TaqMan Low-Density Array and Ingenuity Pathway analysis (Pathway Figure Optical Character Recognition, )
Study: PMC2970576
Link: https://pfocr.wikipathways.org/figures/PMC2970576__F5.html
